Relations of Homo sapiens NME7 in MSigDB transcription factor motif sets, through Pathway Commons

NME7 has its expression controlled by ELK1; MEIS1; RFX1; SP1; STAT5B.